Organism: Homo sapiens
Source: miEAA, miRPathDB GO Biological process mature

microRNAs (3):
- hsa-miR-146a-5p
- hsa-miR-146b-5p
- hsa-miR-27a-5p

microRNA set: negative regulation of bone remodeling
